CARMIL2 (Homo sapiens): relations recorded in curated interaction databases

CARMIL2 interacts with CAPZA1 (BioGRID) [PMID 33961781]; CAPZA2 (IntAct/BioGRID) [PMID 26186194, 28514442, 33961781]; CAPZB (BioGRID) [PMID 33961781, 35271311]; CD247 (IntAct) [PMID 24502978]; FOXD3 (BioGRID) [PMID 33961781]; IQGAP3 (BioGRID) [PMID 33961781]; KRAS (BioGRID) [PMID 34079125]; MBD5 (BioGRID) [PMID 36180891]; MED24 (BioGRID) [PMID 24981860]; MED7 (IntAct/BioGRID) [PMID 24981860]; NIN (IntAct/BioGRID) [PMID 26638075]; NOTCH1 (IntAct/BioGRID) [PMID 23022380]; NRAS (BioGRID) [PMID 30639242]; PAXIP1 (BioGRID) [PMID 22990118]; RAC1 (BioGRID) [PMID 31871319]; RHOG (BioGRID) [PMID 31871319]; SLC45A1 (BioGRID) [PMID 33961781]; YWHAB (IntAct/BioGRID) [PMID 36931259]; YWHAE (IntAct/BioGRID) [PMID 36931259]; YWHAG (IntAct/BioGRID) [PMID 36931259]; YWHAH (IntAct/BioGRID) [PMID 36931259]; YWHAQ (IntAct/BioGRID) [PMID 36931259]; YWHAZ (IntAct/BioGRID) [PMID 36931259]; ZRANB1 (BioGRID) [PMID 35944360].